Organism: Homo sapiens
Source: miEAA, NPInter mature

microRNAs (1):
hsa-miR-217-5p

microRNA set: ATP6V1G1P6
